microRNA set: transdifferentiation
Species: Homo sapiens
Database: miEAA, miRPathDB GO Biological process mature

microRNAs (3):
hsa-miR-200c-3p hsa-miR-200b-3p hsa-miR-143-3p
